Organism: Rattus norvegicus
Source: Gene Ontology annotations
Aspect: biological process
Evidence codes: IEA electronic annotation; IMP mutant phenotype; ISO sequence orthology; ISS sequence or structural similarity

Genes annotated directly (6):
- Xk (X-linked Kx blood group antigen, Kell and VPS13A binding protein): acts upstream of or within, ISO
- Trpm7 (transient receptor potential cation channel, subfamily M, member 7): involved in, IMP PMID:21487014; ISS; ISO
- Tmem94 (transmembrane protein 94): involved in, IEA; ISO
- Slc41a1 (solute carrier family 41 member 1): involved in, ISO
- Kel (Kell metallo-endopeptidase (Kell blood group)): acts upstream of or within, ISO
- Edn3 (endothelin 3): acts upstream of or within, ISO

GO term: intracellular magnesium ion homeostasis
A homeostatic process involved in the maintenance of a steady state level of magnesium ions within a cell.
Identifier: GO:0010961
Synonyms: cellular magnesium ion homeostasis
Parent terms: is a magnesium ion homeostasis; is a intracellular monoatomic cation homeostasis
